Phenotype: increased lean body mass
Species: Mus musculus
Database: Mouse Genome Informatics, Mammalian Phenotype annotations of single-gene genotypes
Description: greater amount of the fat-free physical bulk or volume of the body including all its components except adipose (fat) tissue
Identifier: MP:0003960
Parent terms: is a abnormal lean body mass

Genes whose perturbation gives this phenotype (340):
- 4930591A17Rik: 4930591A17Rik<tm1a(KOMP)Wtsi>/4930591A17Rik<tm1a(KOMP)Wtsi>
- A430005L14Rik: A430005L14Rik<tm1a(KOMP)Wtsi>/A430005L14Rik<tm1a(KOMP)Wtsi>
- Aars1: Aars1<em1(IMPC)Bay>/Aars1<+>
- Abcb11: Abcb11<tm1a(EUCOMM)Hmgu>/Abcb11<tm1a(EUCOMM)Hmgu>
- Abcc8: Abcc8<em1(IMPC)J>/Abcc8<em1(IMPC)J>
- Abcd3: Abcd3<em1(IMPC)J>/Abcd3<em1(IMPC)J>
- Abhd16a: Abhd16a<tm1a(EUCOMM)Wtsi>/Abhd16a<tm1a(EUCOMM)Wtsi>
- Acbd5: Acbd5<tm1b(EUCOMM)Wtsi>/Acbd5<tm1b(EUCOMM)Wtsi>
- Acot13: Acot13<tm1Deco>/Acot13<tm1Deco> PMID:22345407; Acot13<tm1Deco>/Acot13<tm1Deco> PMID:24072708
- Acyp1 (acylphosphatase 1): Acyp1<em1(IMPC)J>/Acyp1<em1(IMPC)J>
- Adora1 (adenosine A1 receptor): Adora1<tm1b(KOMP)Wtsi>/Adora1<tm1b(KOMP)Wtsi>
- Adpgk: Adpgk<tm2a(EUCOMM)Wtsi>/Adpgk<tm2a(EUCOMM)Wtsi>
- Adprs: Adprs<em1(IMPC)Wtsi>/Adprs<em1(IMPC)Wtsi>
- Agl: Agl<tm1b(EUCOMM)Wtsi>/Agl<tm1b(EUCOMM)Wtsi>
- Alkal2: Alkal2<tm1Schl>/Alkal2<tm1Schl> PMID:35412887; Alkal2<tm1a(EUCOMM)Hmgu>/Alkal2<tm1a(EUCOMM)Hmgu> PMID:35412887
- Ankrd26: Ankrd26<Gt(XK525)Byg>/Ankrd26<Gt(XK525)Byg> PMID:18162531
- Ankrd9: Ankrd9<tm1(KOMP)Wtsi>/Ankrd9<tm1(KOMP)Wtsi>
- Ap1ar: Ap1ar<tm2b(EUCOMM)Hmgu>/Ap1ar<tm2b(EUCOMM)Hmgu>
- Ap4e1: Ap4e1<tm1b(KOMP)Wtsi>/Ap4e1<tm1b(KOMP)Wtsi>; Ap4e1<tm1a(KOMP)Wtsi>/Ap4e1<tm1a(KOMP)Wtsi>
- Aqp1: Aqp1<tm1b(EUCOMM)Wtsi>/Aqp1<tm1b(EUCOMM)Wtsi>
- Aqp3: Aqp3<tm2b(EUCOMM)Wtsi>/Aqp3<tm2b(EUCOMM)Wtsi>
- Arhgef10l: Arhgef10l<em1(IMPC)J>/Arhgef10l<em1(IMPC)J>
- Arid4b: Arid4b<tm1b(EUCOMM)Wtsi>/Arid4b<+>
- Arsj: Arsj<em1(IMPC)J>/Arsj<em1(IMPC)J>
- Asb2: Asb2<tm2b(KOMP)Wtsi>/Asb2<+>
- Atp6ap2: Atp6ap2<em1Nira>/Y PMID:33890822
- Atp6v1d: Atp6v1d<tm1b(EUCOMM)Hmgu>/Atp6v1d<+>
- Atp8b1: Atp8b1<em1(IMPC)Tcp>/Atp8b1<em1(IMPC)Tcp>
- Auts2: Auts2<em1(IMPC)Wtsi>/Auts2<+>
- Bcat2: Bcat2<tm1.2Clyn>/Bcat2<tm1.2Clyn> PMID:17767905
- Bhmt: Bhmt<tm1b(EUCOMM)Hmgu>/Bhmt<tm1b(EUCOMM)Hmgu>
- Bnip2: Bnip2<tm1b(EUCOMM)Wtsi>/Bnip2<tm1b(EUCOMM)Wtsi>
- Bscl2: Bscl2<tm1.1Lchan>/Bscl2<tm1.1Lchan> PMID:22269949; Bscl2<tm1b(EUCOMM)Hmgu>/Bscl2<tm1b(EUCOMM)Hmgu>
- Bzw2: Bzw2<tm1b(KOMP)Mbp>/Bzw2<tm1b(KOMP)Mbp>
- C9orf72: C9orf72<tm1.1(KOMP)Mbp>/C9orf72<tm1.1(KOMP)Mbp>
- Cacna2d2 (calcium channel, voltage-dependent, alpha 2/delta subunit 2): Cacna2d2<em1(IMPC)Mbp>/Cacna2d2<+>
- Camk1 (calcium/calmodulin-dependent protein kinase I): Camk1<tm2b(EUCOMM)Hmgu>/Camk1<tm2b(EUCOMM)Hmgu>
- Cand2: Cand2<tm1a(EUCOMM)Wtsi>/Cand2<tm1a(EUCOMM)Wtsi>
- Cavin1: Cavin1<tm1Pfp>/Cavin1<tm1Pfp> PMID:18840361
- Cbl: Cbl<tm1Ddlb>/Cbl<tm1Ddlb> PMID:15520865
- Cbx6: Cbx6<tm1a(EUCOMM)Wtsi>/Cbx6<tm1a(EUCOMM)Wtsi>
- Ccdc122 (coiled-coil domain containing 122): Ccdc122<tm1a(KOMP)Wtsi>/Ccdc122<tm1a(KOMP)Wtsi>
- Ccdc127: Ccdc127<tm1b(EUCOMM)Wtsi>/Ccdc127<tm1b(EUCOMM)Wtsi>
- Ccdc198: Ccdc198<em1Iad>/Ccdc198<em1Iad> PMID:37248239
- Ccdc28a: Ccdc28a<tm3b(EUCOMM)Wtsi>/Ccdc28a<tm3b(EUCOMM)Wtsi>
- Ccnd2: Ccnd2<tm1b(KOMP)Mbp>/Ccnd2<tm1b(KOMP)Mbp>
- Ccny: Ccny<tm1.1Smoc>/Ccny<tm1.1Smoc> PMID:26161966
- Cd14: Cd14<tm1Frm>/Cd14<tm1Frm> PMID:15208271
- Cd300ld2: Cd300ld2<em1(IMPC)Wtsi>/Cd300ld2<em1(IMPC)Wtsi>
- Cd300lg: Cd300lg<tm1a(KOMP)Wtsi>/Cd300lg<tm1a(KOMP)Wtsi>
- Cdh10 (cadherin 10): Cdh10<tm2b(KOMP)Wtsi>/Cdh10<tm2b(KOMP)Wtsi>
- Cdh23: Cdh23<tm2b(EUCOMM)Wtsi>/Cdh23<tm2b(EUCOMM)Wtsi>
- Ceacam2: Ceacam2<tm1Snaj>/Ceacam2<tm1Snaj> PMID:20381490
- Chn1: Chn1<tm1.1(KOMP)Vlcg>/Chn1<tm1.1(KOMP)Vlcg>
- Chsy3: Chsy3<em2(IMPC)Mbp>/Chsy3<em2(IMPC)Mbp>
- Cibar1: Cibar1<tm1b(KOMP)Wtsi>/Cibar1<tm1b(KOMP)Wtsi>
- Cidec: Cidec<tm1b(EUCOMM)Wtsi>/Cidec<tm1b(EUCOMM)Wtsi>
- Cimip2c: Cimip2c<tm1a(EUCOMM)Wtsi>/Cimip2c<tm1a(EUCOMM)Wtsi>
- Ckb: Ckb<tm1.1(KOMP)Wtsi>/Ckb<tm1.1(KOMP)Wtsi>
- Clcnkb: Clcnkb<em1(IMPC)Mbp>/Clcnkb<em1(IMPC)Mbp>
- Clec3a: Clec3a<em1(IMPC)J>/Clec3a<em1(IMPC)J>
- Clpp: Clpp<tm1a(EUCOMM)Wtsi>/Clpp<tm1a(EUCOMM)Wtsi>
- Cmtr2 (cap methyltransferase 2): Cmtr2<tm1.1(KOMP)Vlcg>/Cmtr2<+>
- Cnot6l: Cnot6l<tm1Tya>/Cnot6l<tm1Tya> PMID:30926667
- Cnot7: Cnot7<em1(IMPC)Rbrc>/Cnot7<em1(IMPC)Rbrc>
- Cobll1 (Cobl-like 1): Cobll1<em1(IMPC)Ccpcz>/Cobll1<em1(IMPC)Ccpcz>
- Col11a2 (collagen, type XI, alpha 2): Col11a2<tm1b(KOMP)Wtsi>/Col11a2<+>
- Col1a1: Col1a1<tm1(tetO-Lin28a)Gqda>/Col1a1<+> PMID:21962509
- Copb2 (COPI coat complex subunit beta 2): Copb2<em1(IMPC)Bay>/Copb2<+>
- Cox7a2: Cox7a2<tm1b(EUCOMM)Hmgu>/Cox7a2<+>
- Csmd3: Csmd3<em1(IMPC)Mbp>/Csmd3<em1(IMPC)Mbp>
- Ctdspl2 (CTD small phosphatase like 2): Ctdspl2<tm2b(KOMP)Wtsi>/Ctdspl2<+>
- Cyba: Cyba<tm1a(EUCOMM)Wtsi>/Cyba<tm1a(EUCOMM)Wtsi>
- Cygb: Cygb<tm1b(EUCOMM)Wtsi>/Cygb<tm1b(EUCOMM)Wtsi>
- Cyp27a1: Cyp27a1<tm1.1(KOMP)Vlcg>/Cyp27a1<tm1.1(KOMP)Vlcg>
- Cyth3: Cyth3<tm2a(KOMP)Wtsi>/Cyth3<tm2a(KOMP)Wtsi> PMID:30837656
- Dact3: Dact3<tm1b(KOMP)Wtsi>/Dact3<tm1b(KOMP)Wtsi>
- Dazap1: Dazap1<em1(IMPC)Ccpcz>/Dazap1<+>
- Dbn1: Dbn1<tm1b(KOMP)Wtsi>/Dbn1<+>
- Dclk2: Dclk2<em1(IMPC)J>/Dclk2<em1(IMPC)J>
- Dcun1d3 (defective in cullin neddylation 1 domain containing 3): Dcun1d3<em1(IMPC)Wtsi>/Dcun1d3<em1(IMPC)Wtsi>
- Ddhd1: Ddhd1<tm1a(KOMP)Wtsi>/Ddhd1<tm1a(KOMP)Wtsi>
- Ddr2: Ddr2<slie>/Ddr2<slie> PMID:18483174
- Dennd5b (DENN domain containing 5B): Dennd5b<em1Smgo>/Dennd5b<em1Smgo> PMID:30837651; Dennd5b<em1(IMPC)Tcp>/Dennd5b<em1(IMPC)Tcp>
- Dhx40: Dhx40<tm1b(KOMP)Wtsi>/Dhx40<tm1b(KOMP)Wtsi>
- Dipk1a: Dipk1a<tm1a(EUCOMM)Wtsi>/Dipk1a<tm1a(EUCOMM)Wtsi>
- Dlg4: Dlg4<tm1e(EUCOMM)Wtsi>/Dlg4<tm1e(EUCOMM)Wtsi>
- Dlgap4: Dlgap4<tm1b(KOMP)Wtsi>/Dlgap4<+>
- Dll1: Dll1<m1Mhda>/Dll1<+> PMID:19562077
- Dmd: Dmd<em1(IMPC)Hmgu>/Dmd<em1(IMPC)Hmgu>; Dmd<em1(IMPC)Hmgu>/Y
- Dmp1: Dmp1<tm1.1(KOMP)Vlcg>/Dmp1<tm1.1(KOMP)Vlcg>
- Dnajc14: Dnajc14<tm1.1(KOMP)Vlcg>/Dnajc14<tm1.1(KOMP)Vlcg>
- Dock9: Dock9<em1(IMPC)J>/Dock9<em1(IMPC)J>
- Dop1b: Dop1b<tm1a(EUCOMM)Wtsi>/Dop1b<tm1a(EUCOMM)Wtsi>
- Dpf1: Dpf1<tm1.1(KOMP)Vlcg>/Dpf1<tm1.1(KOMP)Vlcg>
- Dppa1: Dppa1<tm1a(KOMP)Wtsi>/Dppa1<tm1a(KOMP)Wtsi>
- Dscc1: Dscc1<tm1a(KOMP)Wtsi>/Dscc1<+>
- Duoxa2 (dual oxidase maturation factor 2): Duoxa2<tm1b(KOMP)Wtsi>/Duoxa2<tm1b(KOMP)Wtsi>
- Dus2: Dus2<tm1b(EUCOMM)Wtsi>/Dus2<+>
- Dusp26: Dusp26<tm1a(KOMP)Wtsi>/Dusp26<tm1a(KOMP)Wtsi>
- Dynlrb2: Dynlrb2<tm1a(KOMP)Wtsi>/Dynlrb2<+>
- Edem1: Edem1<em1(IMPC)Kmpc>/Edem1<em1(IMPC)Kmpc>
- Efr3b: Efr3b<em1(IMPC)Mbp>/Efr3b<em1(IMPC)Mbp>
- Ehmt1: Ehmt1<tm1b(EUCOMM)Hmgu>/Ehmt1<+>
- Elmo1: Elmo1<tm1a(EUCOMM)Wtsi>/Elmo1<tm1a(EUCOMM)Wtsi>
- Elmod1: Elmod1<tm1b(EUCOMM)Hmgu>/Elmod1<tm1b(EUCOMM)Hmgu>
- Elovl6: Elovl6<Gt(OST222498)Lex>/Elovl6<Gt(OST222498)Lex> PMID:17906635
- Emx1: Emx1<tm1.1(KOMP)Vlcg>/Emx1<tm1.1(KOMP)Vlcg>
- Enam: Enam<abte>/Enam<+> PMID:22813216; Enam<Abte2>/Enam<+> PMID:22813216
- Ensa: Ensa<em1(IMPC)J>/Ensa<em1(IMPC)J>
- Epb41l1: Epb41l1<tm1b(EUCOMM)Wtsi>/Epb41l1<tm1b(EUCOMM)Wtsi>
- Epb41l5: Epb41l5<tm1a(EUCOMM)Hmgu>/Epb41l5<+>
- Erap1: Erap1<tm2b(EUCOMM)Wtsi>/Erap1<tm2b(EUCOMM)Wtsi>
- Erp44: Erp44<tm1a(KOMP)Wtsi>/Erp44<+>
- Esrra: Esrra<tm1Vgi>/Esrra<tm1Vgi> PMID:14585956
- Exoc3: Exoc3<tm2b(EUCOMM)Hmgu>/Exoc3<+>
- Fahd2a: Fahd2a<tm1a(EUCOMM)Wtsi>/Fahd2a<tm1a(EUCOMM)Wtsi>
- Fam120a (family with sequence similarity 120, member A): Fam120a<em1(IMPC)J>/Fam120a<em1(IMPC)J>
- Fam161a: Fam161a<tm1b(KOMP)Wtsi>/Fam161a<tm1b(KOMP)Wtsi>
- Fam163a: Fam163a<tm2b(KOMP)Wtsi>/Fam163a<tm2b(KOMP)Wtsi>
- Fcrl2: Fcrl2<tm1Lex>/Fcrl2<tm1Lex>
- Fgf21: Fgf21<tm1Emf>/Fgf21<tm1Emf> PMID:19819944
- Fkbp5: Fkbp5<tm1b(KOMP)Wtsi>/Fkbp5<+>
- Fnbp1l: Fnbp1l<tm1.1(KOMP)Vlcg>/Fnbp1l<tm1.1(KOMP)Vlcg>
- Foxp1: Foxp1<tm1b(KOMP)Wtsi>/Foxp1<+>
- Fto: Fto<I367F>/Fto<I367F> PMID:19680540
- G0s2: G0s2<tm1Jgte>/G0s2<tm1Jgte> PMID:25381555
- Gabra2: Gabra2<em1(IMPC)H>/Gabra2<em1(IMPC)H>
- Galnt18: Galnt18<tm1b(KOMP)Wtsi>/Galnt18<tm1b(KOMP)Wtsi>
- Gcgr: Gcgr<tm1.1(KOMP)Vlcg>/Gcgr<tm1.1(KOMP)Vlcg>
- Gda: Gda<tm1a(KOMP)Wtsi>/Gda<tm1a(KOMP)Wtsi>
- Gdap2: Gdap2<em1(IMPC)Wtsi>/Gdap2<em1(IMPC)Wtsi>
- Gkn2: Gkn2<tm1.1(KOMP)Vlcg>/Gkn2<tm1.1(KOMP)Vlcg>
- Gmeb2: Gmeb2<em1(IMPC)J>/Gmeb2<+>
- Gnas: Gnas<tm1Lsw>/Gnas<+> PMID:9671744
- Gngt2: Gngt2<em1(IMPC)Bay>/Gngt2<em1(IMPC)Bay>
- Gpld1: Gpld1<tm1.1(KOMP)Vlcg>/Gpld1<tm1.1(KOMP)Vlcg>
- Gpr21: Gpr21<tm1Dgen>/Gpr21<tm1Dgen> PMID:22155242
- Gpr22: Gpr22<tm1b(KOMP)Wtsi>/Gpr22<tm1b(KOMP)Wtsi>
- Gpr55: Gpr55<em1(IMPC)Mbp>/Gpr55<em1(IMPC)Mbp>
- Gpr65: Gpr65<tm1b(KOMP)Wtsi>/Gpr65<tm1b(KOMP)Wtsi>
- Gpr82 (G protein-coupled receptor 82): Gpr82<tm1Shbg>/Gpr82<tm1Shbg> PMID:22216272; Gpr82<tm1Shbg>/Y PMID:22216272
- Grb10: Grb10<Gt(XC302)Byg>/Grb10<Gt(XC302)Byg> PMID:17620412
- Grik1: Grik1<tm1b(KOMP)Mbp>/Grik1<tm1b(KOMP)Mbp>
- Gsk3a: Gsk3a<tm1.1Jrw>/Gsk3a<tm1.1Jrw> PMID:17908561; Gsk3a<tm1b(EUCOMM)Hmgu>/Gsk3a<tm1b(EUCOMM)Hmgu>
- Gt(ROSA)26Sor: Gt(ROSA)26Sor<tm1.1(CAG-Fto)Rdc>/Gt(ROSA)26Sor<tm1.1(CAG-Fto)Rdc> PMID:21076408; Gt(ROSA)26Sor<tm1.1(CAG-Fto)Rdc>/Gt(ROSA)26Sor<+> PMID:21076408
- H2-M5: H2-M5<tm1(KOMP)Wtsi>/H2-M5<tm1(KOMP)Wtsi>
- Hgsnat: Hgsnat<em4(IMPC)Tcp>/Hgsnat<em4(IMPC)Tcp>
- Hspbap1: Hspbap1<tm1b(EUCOMM)Hmgu>/Hspbap1<tm1b(EUCOMM)Hmgu>
- Htr1b: Htr1b<tm1.1(KOMP)Vlcg>/Htr1b<+>
- Ifitm1: Ifitm1<tm1b(EUCOMM)Wtsi>/Ifitm1<tm1b(EUCOMM)Wtsi>
- Ino80d: Ino80d<tm1b(EUCOMM)Wtsi>/Ino80d<+>
- Iqcb1: Iqcb1<em1(IMPC)Bay>/Iqcb1<+>
- Irgm1 (immunity-related GTPase family M member 1): Irgm1<em1(IMPC)Wtsi>/Irgm1<em1(IMPC)Wtsi>
- Itch (itchy, E3 ubiquitin protein ligase): Itch<tm1b(EUCOMM)Hmgu>/Itch<tm1b(EUCOMM)Hmgu>
- Izumo1r: Izumo1r<tm2a(KOMP)Wtsi>/Izumo1r<tm2a(KOMP)Wtsi>
- Jmjd4 (jumonji domain containing 4): Jmjd4<em1(IMPC)Wtsi>/Jmjd4<em1(IMPC)Wtsi>
- Kbtbd2: Kbtbd2<m1Btlr>/Kbtbd2<m1Btlr> PMID:27708159
- Kcnb1: Kcnb1<tm1b(EUCOMM)Hmgu>/Kcnb1<tm1b(EUCOMM)Hmgu>
- Kcne1 (potassium voltage-gated channel, Isk-related subfamily, member 1): Kcne1<tm1b(EUCOMM)Hmgu>/Kcne1<tm1b(EUCOMM)Hmgu>
- Klf15 (Kruppel-like transcription factor 15): Klf15<tm1Jain>/Klf15<tm1Jain> PMID:17403374
- Klhl42: Klhl42<tm1b(EUCOMM)Hmgu>/Klhl42<tm1b(EUCOMM)Hmgu>
- Krtap17-1: Krtap17-1<tm1.1(KOMP)Vlcg>/Krtap17-1<tm1.1(KOMP)Vlcg>
- Lep (leptin): Lep<ob>/Lep<ob> PMID:25144618
- Leprot (leptin receptor overlapping transcript): Leprot<tm2a(KOMP)Wtsi>/Leprot<tm2a(KOMP)Wtsi>
- Lingo2: Lingo2<em1(IMPC)Kmpc>/Lingo2<em1(IMPC)Kmpc>
- Lmod3: Lmod3<em1(IMPC)Mbp>/Lmod3<em1(IMPC)Mbp>
- Lrrc41: Lrrc41<em1(IMPC)J>/Lrrc41<em1(IMPC)J>
- Lst1: Lst1<tm1.1(KOMP)Vlcg>/Lst1<tm1.1(KOMP)Vlcg>
- Ly86: Ly86<tm1a(KOMP)Wtsi>/Ly86<tm1a(KOMP)Wtsi>
- M1665Asr: M1665Asr/M1665Asr<+> PMID:18063435
- M6.9.5Djba: M6.9.5Djba/M6.9.5Djba<+> PMID:14499351
- Map3k1: Map3k1<tm1a(KOMP)Wtsi>/Map3k1<+>
- Mc4r: Mc4r<tm2.1Lowl>/Mc4r<tm2.1Lowl> PMID:23374353; Mc4r<tm1.1Fbz>/Mc4r<tm1.1Fbz> PMID:21969101
- Mchr1: Mchr1<tm1Sqn>/Mchr1<tm1Sqn> PMID:11867747
- Med23: Med23<em1(IMPC)Wtsi>/Med23<+>
- Megf6: Megf6<em1(IMPC)Kmpc>/Megf6<em1(IMPC)Kmpc>
- Mettl18: Mettl18<em1(IMPC)J>/Mettl18<em1(IMPC)J>
- Mettl23: Mettl23<em1(IMPC)Hmgu>/Mettl23<em1(IMPC)Hmgu>
- Mettl24: Mettl24<tm1a(KOMP)Wtsi>/Mettl24<tm1a(KOMP)Wtsi>
- Mgme1: Mgme1<em1(IMPC)J>/Mgme1<em1(IMPC)J>
- Micu3: Micu3<em1(IMPC)Mbp>/Micu3<em1(IMPC)Mbp>
- Mid1: Mid1<em1(IMPC)Mbp>/Mid1<+>
- Mir92b: Mir92b<em22Gpt>/Mir92b<em22Gpt> PMID:37985354
- Mlec: Mlec<tm1a(EUCOMM)Wtsi>/Mlec<tm1a(EUCOMM)Wtsi>
- Mlx: Mlx<tm1.1(KOMP)Vlcg>/Mlx<tm1.1(KOMP)Vlcg>
- Mmaa: Mmaa<em1(IMPC)J>/Mmaa<em1(IMPC)J>
- Mpzl3: Mpzl3<tm1Tacz>/Mpzl3<tm1Tacz> PMID:23715724
- Mras: Mras<em1(IMPC)H>/Mras<em1(IMPC)H>
- Mstn: Mstn<lean>/Mstn<lean> PMID:19208906
- Mturn: Mturn<tm1.1(KOMP)Vlcg>/Mturn<tm1.1(KOMP)Vlcg>
- Myl3: Myl3<em1(IMPC)Wtsi>/Myl3<+>
- Myo6: Myo6<em1(IMPC)Tcp>/Myo6<em1(IMPC)Tcp>
- Naa10: Naa10<em1(IMPC)Mbp>/Naa10<em1(IMPC)Mbp>
- Nadk: Nadk<em2(IMPC)Bay>/Nadk<+>
- Natd1: Natd1<tm1b(EUCOMM)Wtsi>/Natd1<tm1b(EUCOMM)Wtsi>
- Ncoa1 (nuclear receptor coactivator 1): Ncoa1<tm1.1(KOMP)Vlcg>/Ncoa1<tm1.1(KOMP)Vlcg>
- Ndufs3: Ndufs3<tm1a(EUCOMM)Wtsi>/Ndufs3<+>
- Neurl4: Neurl4<em1(IMPC)Mbp>/Neurl4<em1(IMPC)Mbp>
- Ninj2: Ninj2<tm1a(KOMP)Wtsi>/Ninj2<tm1a(KOMP)Wtsi>
- Notum: Notum<Gt(OST172035)Lex>/Notum<Gt(OST172035)Lex> PMID:26926082
- Npepps: Npepps<em1(IMPC)Hmgu>/Npepps<em1(IMPC)Hmgu>
- Nrxn1: Nrxn1<tm1b(KOMP)Wtsi>/Nrxn1<+>
- Nrxn2: Nrxn2<em1(IMPC)H>/Nrxn2<em1(IMPC)H>
- Ntrk2: Ntrk2<tm1b(EUCOMM)Wtsi>/Ntrk2<+>
- Nucks1 (nuclear casein kinase and cyclin-dependent kinase substrate 1): Nucks1<tm1b(EUCOMM)Hmgu>/Nucks1<tm1b(EUCOMM)Hmgu>
- Nudt6: Nudt6<em1(IMPC)Bay>/Nudt6<em1(IMPC)Bay>
- Nup37: Nup37<tm1.1(KOMP)Vlcg>/Nup37<tm1.1(KOMP)Vlcg>
- Nutm1: Nutm1<tm1b(KOMP)Wtsi>/Nutm1<tm1b(KOMP)Wtsi>
- Oaf: Oaf<tm1a(EUCOMM)Wtsi>/Oaf<tm1a(EUCOMM)Wtsi>
- Ogdh: Ogdh<tm1e(KOMP)Wtsi>/Ogdh<+>
- Ogt: Ogt<em1Dvaa>/Y PMID:38566589
- Orc1: Orc1<tm1a(KOMP)Wtsi>/Orc1<+>
- Osbpl3: Osbpl3<tm1a(EUCOMM)Wtsi>/Osbpl3<tm1a(EUCOMM)Wtsi>
- Otp: Otp<M1H>/Otp<+> PMID:29107289; Otp<tm1Asim>/Otp<+> PMID:29107289
- Pacsin2: Pacsin2<tm1b(EUCOMM)Hmgu>/Pacsin2<tm1b(EUCOMM)Hmgu>
- Pbx3: Pbx3<tm1a(EUCOMM)Wtsi>/Pbx3<tm1a(EUCOMM)Wtsi>
- Pcdh18: Pcdh18<tm1.1(KOMP)Vlcg>/Pcdh18<tm1.1(KOMP)Vlcg>
- Pcif1: Pcif1<em1(IMPC)Bay>/Pcif1<em1(IMPC)Bay>
- Pcna: Pcna<tm1.1Scwh>/Pcna<tm1.1Scwh> PMID:23201573
- Pcsk5: Pcsk5<tm1b(KOMP)Mbp>/Pcsk5<+>
- Pde1a (phosphodiesterase 1A, calmodulin-dependent): Pde1a<em1(IMPC)H>/Pde1a<em1(IMPC)H>
- Pdxp: Pdxp<em1(IMPC)J>/Pdxp<em1(IMPC)J>
- Pdzd8: Pdzd8<tm1b(EUCOMM)Wtsi>/Pdzd8<tm1b(EUCOMM)Wtsi>
- Peak1: Peak1<em1(IMPC)J>/Peak1<em1(IMPC)J>
- Peli1: Peli1<tm1b(EUCOMM)Wtsi>/Peli1<tm1b(EUCOMM)Wtsi>
- Pfkm: Pfkm<em1(IMPC)Mbp>/Pfkm<+>
- Phf20l1: Phf20l1<em1(IMPC)Tcp>/Phf20l1<em1(IMPC)Tcp>
- Pitpnc1: Pitpnc1<em1(IMPC)Kmpc>/Pitpnc1<em1(IMPC)Kmpc>
- Pitx3: Pitx3<eyl>/Pitx3<eyl> PMID:20033184
- Plaat3: Plaat3<tm1.1Hsul>/Plaat3<tm1.1Hsul> PMID:19136964
- Plb1: Plb1<em1(IMPC)J>/Plb1<em1(IMPC)J>
- Plcb4: Plcb4<tm1b(EUCOMM)Wtsi>/Plcb4<tm1b(EUCOMM)Wtsi>
- Plin1: Plin1<tm1Chan>/Plin1<tm1Chan> PMID:11101849; Plin1<tm1Cdl>/Plin1<tm1Cdl> PMID:11371650
- Pnlip: Pnlip<tm1Dyh>/Pnlip<tm1Dyh> PMID:17604277
- Polb: Polb<tm1a(KOMP)Wtsi>/Polb<+>
- Ppp1r3g: Ppp1r3g<tm1Nju>/Ppp1r3g<tm1Nju> PMID:27815211
- Prdm10: Prdm10<tm1b(EUCOMM)Hmgu>/Prdm10<+>
- Prdm4: Prdm4<tm1b(EUCOMM)Hmgu>/Prdm4<tm1b(EUCOMM)Hmgu>
- Prelid2: Prelid2<tm1b(EUCOMM)Wtsi>/Prelid2<tm1b(EUCOMM)Wtsi>
- Prkch: Prkch<tm1b(EUCOMM)Hmgu>/Prkch<tm1b(EUCOMM)Hmgu>
- Ptchd1: Ptchd1<tm1b(KOMP)IcsOrl>/Y
- Ptpn11 (protein tyrosine phosphatase, non-receptor type 11): Ptpn11<tm1.1Ics>/Ptpn11<+> PMID:25288766
- Ptpn14: Ptpn14<tm1.1(KOMP)Vlcg>/Ptpn14<tm1.1(KOMP)Vlcg>
- Ptprd: Ptprd<tm2a(KOMP)Wtsi>/Ptprd<tm2a(KOMP)Wtsi>
- Pum2: Pum2<tm1b(KOMP)Wtsi>/Pum2<tm1b(KOMP)Wtsi>
- Pyy: Pyy<tm1(cre)Hhzg>/Pyy<tm1(cre)Hhzg> PMID:16680491
- Rab3ip: Rab3ip<tm1.1(KOMP)Vlcg>/Rab3ip<tm1.1(KOMP)Vlcg>
- Rabl6: Rabl6<tm1b(KOMP)Wtsi>/Rabl6<tm1b(KOMP)Wtsi>
- Rasgrf1: Rasgrf1<tm1bNarl>/Rasgrf1<tm1bNarl>
- Rbm22: Rbm22<tm1.1(KOMP)Vlcg>/Rbm22<+>
- Rcan1: Rcan1<tm1b(KOMP)Wtsi>/Rcan1<tm1b(KOMP)Wtsi>
- Reg3d: Reg3d<tm1b(EUCOMM)Wtsi>/Reg3d<tm1b(EUCOMM)Wtsi>
- Retreg3: Retreg3<tm2b(EUCOMM)Wtsi>/Retreg3<tm2b(EUCOMM)Wtsi>
- Rlbp1: Rlbp1<tm1b(EUCOMM)Hmgu>/Rlbp1<tm1b(EUCOMM)Hmgu>
- Rnf10: Rnf10<tm1b(KOMP)Wtsi>/Rnf10<tm1b(KOMP)Wtsi>
- Ror2: Ror2<tm1Anec>/Ror2<tm1Anec> PMID:18353862
- Rrbp1: Rrbp1<em1(IMPC)J>/Rrbp1<em1(IMPC)J>
- Rreb1: Rreb1<tm1b(EUCOMM)Wtsi>/Rreb1<+>
- Rspo1: Rspo1<tm1.1(KOMP)Vlcg>/Rspo1<tm1.1(KOMP)Vlcg>
- Runx2: Runx2<em1(IMPC)Rbrc>/Runx2<+>
- Sag (S-antigen, retina and pineal gland (arrestin)): Sag<tm1a(EUCOMM)Wtsi>/Sag<tm1a(EUCOMM)Wtsi>
- Scamp5: Scamp5<tm1.1(KOMP)Vlcg>/Scamp5<+>
- Scarb2: Scarb2<em2(IMPC)Tcp>/Scarb2<em2(IMPC)Tcp>
- Scg5: Scg5<em1(IMPC)Mbp>/Scg5<em1(IMPC)Mbp>
- Secisbp2l: Secisbp2l<em1(IMPC)J>/Secisbp2l<em1(IMPC)J>
- Sertad2: Sertad2<Gt(OST98734)Lex>/Sertad2<Gt(OST98734)Lex> PMID:23291629
- Sgms1: Sgms1<tm1a(EUCOMM)Wtsi>/Sgms1<tm1a(EUCOMM)Wtsi>
- Sh3kbp1: Sh3kbp1<tm1Ivdi>/Sh3kbp1<tm1Ivdi> PMID:20551902
- Shisa7: Shisa7<em1(IMPC)J>/Shisa7<em1(IMPC)J>
- Sik1: Sik1<tm1.1(KOMP)Vlcg>/Sik1<tm1.1(KOMP)Vlcg>
- Sik3 (SIK family kinase 3): Sik3<tm1a(EUCOMM)Hmgu>/Sik3<tm1a(EUCOMM)Hmgu>
- Slc13a5 (solute carrier family 13 (sodium-dependent citrate transporter), member 5): Slc13a5<tm1.2Helf>/Slc13a5<tm1.2Helf> PMID:21803289
- Slc24a3 (solute carrier family 24 (sodium/potassium/calcium exchanger), member 3): Slc24a3<em1(IMPC)Kmpc>/Slc24a3<em1(IMPC)Kmpc>
- Slc25a18: Slc25a18<tm1b(KOMP)Wtsi>/Slc25a18<tm1b(KOMP)Wtsi>
- Slc25a30: Slc25a30<tm1a(EUCOMM)Wtsi>/Slc25a30<tm1a(EUCOMM)Wtsi>
- Slc29a3: Slc29a3<em1(IMPC)Wtsi>/Slc29a3<em1(IMPC)Wtsi>
- Slc3a1: Slc3a1<tm1.1(KOMP)Vlcg>/Slc3a1<tm1.1(KOMP)Vlcg>
- Slc51b: Slc51b<em1(IMPC)Mbp>/Slc51b<em1(IMPC)Mbp>
- Slc6a8: Slc6a8<tm1e(KOMP)Wtsi>/Y PMID:30013483
- Slc7a7: Slc7a7<em1(IMPC)Bay>/Slc7a7<+>
- Smagp: Smagp<tm1b(KOMP)Mbp>/Smagp<tm1b(KOMP)Mbp>
- Snap29: Snap29<tm1a(EUCOMM)Wtsi>/Snap29<+>
- Snap47: Snap47<tm1a(EUCOMM)Wtsi>/Snap47<tm1a(EUCOMM)Wtsi>
- Sox21: Sox21<em1(IMPC)Mbp>/Sox21<em1(IMPC)Mbp>
- Spink14: Spink14<tm1e(KOMP)Wtsi>/Spink14<tm1e(KOMP)Wtsi>
- Ssbp2: Ssbp2<tm1b(KOMP)Wtsi>/Ssbp2<tm1b(KOMP)Wtsi>
- Ssh2: Ssh2<em1(IMPC)J>/Ssh2<em1(IMPC)J>
- Stim2: Stim2<tm1.1(KOMP)Vlcg>/Stim2<+>
- Stx16: Stx16<tm1b(KOMP)Wtsi>/Stx16<tm1b(KOMP)Wtsi>
- Syne2: Syne2<em1(IMPC)J>/Syne2<em1(IMPC)J>
- Synm: Synm<tm1.1Ics>/Synm<tm1.1Ics> PMID:25179606
- Tars3: Tars3<em1(IMPC)J>/Tars3<em1(IMPC)J>; Tars3<em1Smoc>/Tars3<em1Smoc> PMID:37059185
- Tat: Tat<em1(IMPC)J>/Tat<em1(IMPC)J>
- Tbc1d7: Tbc1d7<em1Hms>/Tbc1d7<em1Hms> PMID:35584673
- Tbl1xr1: Tbl1xr1<em2H>/Tbl1xr1<em2H> PMID:35416977
- Tcf7l2 (transcription factor 7 like 2, T cell specific, HMG box): Tcf7l2<tm1a(EUCOMM)Wtsi>/Tcf7l2<+>
- Tex261 (testis expressed gene 261): Tex261<tm1b(EUCOMM)Wtsi>/Tex261<tm1b(EUCOMM)Wtsi>
- Tfap4: Tfap4<tm1.1(KOMP)Vlcg>/Tfap4<tm1.1(KOMP)Vlcg>
- Tfeb: Tfeb<tm1a(EUCOMM)Wtsi>/Tfeb<+>
- Tff1: Tff1<tm1a(EUCOMM)Wtsi>/Tff1<tm1a(EUCOMM)Wtsi>
- Tgm6: Tgm6<tm1a(KOMP)Wtsi>/Tgm6<tm1a(KOMP)Wtsi>
- Tial1 (Tia1 cytotoxic granule-associated RNA binding protein-like 1): Tial1<tm1b(EUCOMM)Wtsi>/Tial1<+>
- Tifab: Tifab<em1(IMPC)J>/Tifab<em1(IMPC)J>
- Timm50: Timm50<tm1b(EUCOMM)Wtsi>/Timm50<+>
- Tmem115: Tmem115<tm1(KOMP)Vlcg>/Tmem115<+>
- Tmem18: Tmem18<tm1a(EUCOMM)Wtsi>/Tmem18<tm1a(EUCOMM)Wtsi> PMID:28811369
- Tmem248: Tmem248<tm1.1(KOMP)Vlcg>/Tmem248<tm1.1(KOMP)Vlcg>
- Tmem260: Tmem260<tm1a(KOMP)Wtsi>/Tmem260<tm1a(KOMP)Wtsi>
- Tmem42: Tmem42<tm1b(KOMP)Wtsi>/Tmem42<tm1b(KOMP)Wtsi>
- Tmem72: Tmem72<tm1b(KOMP)Wtsi>/Tmem72<tm1b(KOMP)Wtsi>
- Tnks (tankyrase, TRF1-interacting ankyrin-related ADP-ribose polymerase): Tnks<em1(IMPC)Hmgu>/Tnks<em1(IMPC)Hmgu>
- Trappc9: Trappc9<tm1a(EUCOMM)Wtsi>/Trappc9<tm1a(EUCOMM)Wtsi> PMID:32877400
- Trex1: Trex1<em1(IMPC)Ccpcz>/Trex1<em1(IMPC)Ccpcz>
- Trim29 (tripartite motif-containing 29): Trim29<tm1b(EUCOMM)Wtsi>/Trim29<tm1b(EUCOMM)Wtsi>
- Ttbk1: Ttbk1<em1(IMPC)J>/Ttbk1<em1(IMPC)J>
- Twist1: Twist1<em1(IMPC)Rbrc>/Twist1<+>
- Umod: Umod<urehr4>/Umod<urehr4> PMID:19692485; Umod<urehr4>/Umod<+> PMID:19692485
- Ush1c: Ush1c<tm1a(KOMP)Wtsi>/Ush1c<tm1a(KOMP)Wtsi>
- Usp15 (ubiquitin specific peptidase 15): Usp15<tm1b(EUCOMM)Wtsi>/Usp15<tm1b(EUCOMM)Wtsi>
- Usp19: Usp19<tm1b(EUCOMM)Hmgu>/Usp19<+>
- Usp22: Usp22<tm1a(KOMP)Wtsi>/Usp22<+>
- Usp31: Usp31<em1(IMPC)H>/Usp31<em1(IMPC)H>
- Vdr: Vdr<em1(IMPC)Hmgu>/Vdr<em1(IMPC)Hmgu>
- Vgf: Vgf<tm1Srjs>/Vgf<tm1Srjs> PMID:18815270; Vgf<tm1Vlcg>/Vgf<tm1Vlcg> PMID:18815270
- Vil1: Vil1<em1(IMPC)Wtsi>/Vil1<em1(IMPC)Wtsi>
- Vipr2: Vipr2<tm1Hmh>/Vipr2<tm1Hmh> PMID:12239111
- Vkorc1l1: Vkorc1l1<em1(IMPC)J>/Vkorc1l1<em1(IMPC)J>
- Vsig4: Vsig4<tm1b(EUCOMM)Hmgu>/Vsig4<tm1b(EUCOMM)Hmgu>; Vsig4<tm1b(EUCOMM)Hmgu>/Y
- Wrap53: Wrap53<tm1b(EUCOMM)Wtsi>/Wrap53<+>
- Xylb: Xylb<tm1a(EUCOMM)Hmgu>/Xylb<tm1a(EUCOMM)Hmgu>
- Ydjc: Ydjc<tm1(KOMP)Wtsi>/Ydjc<tm1(KOMP)Wtsi>
- Zbed6: Zbed6<tm1.2Sson>/Zbed6<tm1.2Sson> PMID:29440408
- Zbtb16: Zbtb16<em1(IMPC)Mbp>/Zbtb16<em1(IMPC)Mbp>
- Zbtb43: Zbtb43<tm1b(KOMP)Mbp>/Zbtb43<tm1b(KOMP)Mbp>
- Zfp52: Zfp52<em1(IMPV)J>/Zfp52<em1(IMPV)J>
- Zfp84: Zfp84<tm1b(KOMP)Wtsi>/Zfp84<tm1b(KOMP)Wtsi>
- Zhx3: Zhx3<tm1.1(KOMP)Vlcg>/Zhx3<tm1.1(KOMP)Vlcg>
- Zranb1: Zranb1<tm1a(EUCOMM)Hmgu>/Zranb1<tm1a(EUCOMM)Hmgu>
- Zswim1 (zinc finger SWIM-type containing 1): Zswim1<tm1b(KOMP)Mbp>/Zswim1<tm1b(KOMP)Mbp>
